Organism: Saccharomyces cerevisiae S288C
Source: Gene Ontology annotations
Aspect: biological process
Evidence codes: IBA biological aspect of ancestor; IEA electronic annotation; IGI genetic interaction; IMP mutant phenotype; ISS sequence or structural similarity

Genes annotated directly (6):
- PDX3 (pyridoxamine-phosphate oxidase PDX3): involved in, IEA
- RKI1 (ribose-5-phosphate isomerase RKI1): involved in, IMP PMID:14690456
- SNO1 (putative pyridoxal 5'-phosphate synthase): involved in, IGI with SNZ1 PMID:14764090
- SNZ1: involved in, IGI with SNO1 PMID:14764090; IGI with SNZ3, SNZ2 PMID:30498136; IMP PMID:30498136; IBA; 1 more
- SNZ2: involved in, IGI with SNZ3, SNZ1 PMID:30498136; IBA; IEA; ISS PMID:10438537
- SNZ3: involved in, IGI with SNZ1, SNZ2 PMID:30498136; IBA; IEA

GO term: pyridoxine biosynthetic process
The chemical reactions and pathways resulting in the formation of pyridoxine, 2-methyl-3-hydroxy-4,5-bis(hydroxymethyl)pyridine, one of the vitamin B6 compounds.
Identifier: GO:0008615
Synonyms: pyridoxine anabolism; pyridoxine biosynthesis; pyridoxine formation; pyridoxine synthesis
Parent terms: is a pyridoxine metabolic process; is a vitamin B6 biosynthetic process
